regulation of DNA recombination
Gallus gallus, Gene Ontology annotations

Any process that modulates the frequency, rate or extent of DNA recombination, a DNA metabolic process in which a new genotype is formed by reassortment of genes resulting in gene combinations different from those that were present in the parents.

Identifier: GO:0000018
Parent terms: is a regulation of DNA metabolic process
Regulates: regulates DNA recombination
Child terms with annotated genes: regulation of mitotic recombination (3); regulation of reciprocal meiotic recombination (1); regulation of double-strand break repair via homologous recombination (50); regulation of isotype switching (14); negative regulation of DNA recombination (38); positive regulation of DNA recombination (33); regulation of DNA recombination at telomere (3)
Aspect: biological process
Evidence codes: IEA electronic annotation

Genes annotated directly (1):
- SMARCAD1 (SWI/SNF-related, matrix-associated actin-dependent regulator of chromatin, subfamily a, containing DEAD/H box 1): involved in, IEA

Further genes annotated to more specific terms (74):
FBXO18, CREBBP, FIGNL1, PLK1, H1-1L, RAD50, BRD8, MSH6, RIF1, FANCB, RADX, ERCC6, BCL6, PARP3, SUPT6H, PARP1, EP400, TERF2IP, FIRRM, PAXIP1, CGAS, UBQLN4, PARPBP, SHLD3, TP53BP1,
H1-010, SMCHD1, PPP4R2, MRGBP, P09987, ATM, TIMELESS, SETD2, EPC2, RPA2, RTEL1, CLCF1, A0A8V0YP06, YEATS4, ING3, BLM, RAD51, H1-1R, ABL1, ACTR2, MSH2, TERF2, TFRC, PIAS4, HELB,
RAD51AP1, VPS72, H1-0, ZNF365, H1-03, H1-01, C1QBP, A0A8V0XUV6, SHLD2, RNF126, RNF8, CHEK1, SLC15A4, WDR48, KLHL15, HELQ, MSH3, HMCES, PMS2, ACTL6A, SKP2, A0A8V1A9M9, HDGFRP2, POLQ
